Gene list: Variegate porphyria
Species: Homo sapiens
Database: Enrichr library Rare Diseases AutoRIF Gene Lists
Set type: genes associated with a disease
Resource: https://amp.pharm.mssm.edu/geneshot/

Genes (47):
ABHD5, AGA, AHR, AIP, ALAD, ALAS1, ALDH3A2, ALOXE3, APC, APOA2, C3, CAST, COL7A1, CPOX, CYP19A1, CYP1A2, CYP2A6, CYP2D6, CYP3A4, DDC, EPO, ERCC5, F2, FAP, FECH,
FERMT1, FH, FLG, GNE, HCCS, HFE, HLA-A, HMBS, INS, ITCH, KIN, KRT14, MBP, MPG, PIP, PPOX, RDH5, REN, SDHD, SPTA1, UROD, VIP
